Cytosolic valine-tac transfer rnas (TRNA-C-VAL-TAC)
Drosophila melanogaster, FlyBase gene groups

Identifier: FBgg0000457
Parent terms: subgroup of Cytosolic valine transfer rnas (TRNA-C-VAL)

Members (2):
- tRNA:Val-TAC-1-2 (transfer RNA:Valine-TAC 1-2)
- tRNA:Val-TAC-1-1 (transfer RNA:Valine-TAC 1-1)
